Organism: Caenorhabditis elegans
Source: WormEnrichr library Coexpression Predicted GO Biological Process 2018
Set type: genes predicted for the term from their co-expression with genes already linked to it

Genes (144):
- egl-8 (1-phosphatidylinositol 4,5-bisphosphate phosphodiesterase;1-phosphatidylinositol 4,5-bisphosphate phosphodiesterase beta egl-8;Phosphoinositide phospholipase C)
- egl-15 (Myoblast growth factor receptor egl-15;receptor protein-tyrosine kinase)
- ZC190.4 (SAM domain-containing protein)
- sax-3 (Protein sax-3)
- pkn-1 (protein kinase C)
- acr-19 (AcetylCholine Receptor)
- magi-1 (Guanylate kinase;Membrane-associated guanylate kinase, WW and PDZ domain-containing protein 2;PDZ domain-containing protein)
- pac-1 (GTPase-activating protein pac-1;PH domain-containing protein;Rho-GAP domain-containing protein)
- unc-10 (Rab-3-interacting molecule unc-10)
- dep-1 (Receptor-type tyrosine-protein phosphatase dep-1)
- unc-2 (Voltage-dependent calcium channel type A subunit alpha-1)
- unc-40 (Netrin receptor unc-40)
- exc-5 (DH domain-containing protein)
- lin-17 (Frizzled-4)
- casy-1 (Calsyntenin C-terminal domain-containing protein;Secreted calsyntenin-1)
- pha-1 (F-box domain-containing protein;FTH domain-containing protein)
- cdh-3 (Cadherin-3)
- lin-2 (Protein lin-2)
- gap-1 (C2 domain-containing protein;GTPase Activating Protein family;Ras GTPase-activating protein gap-1)
- mlk-1 (Mitogen-activated protein kinase kinase kinase mlk-1)
- irk-1 (Inward rectifier potassium channel irk-1)
- K03A1.4 (EF-hand domain-containing protein)
- syx-2 (Putative syntaxin-2)
- spc-1 (Spectrin alpha chain)
- tbc-11 (Rab GTPase-activating protein tbc-11)
- myrf-2 (Myelin regulatory factor homolog 2, N-terminal)
- ipla-2 (Intracellular phospholipase A2)
- par-1 (Serine/threonine-protein kinase par-1)
- daf-19 (RFX-like transcription factor daf-19)
- vav-1 (Protein vav;Protein vav-1)
- unc-13 (Phorbol ester/diacylglycerol-binding protein unc-13;Protein kinase C)
- unc-70 (Spectrin beta chain)
- cal-4 (EF-hand domain-containing protein)
- unc-36 (Voltage-dependent calcium channel unc-36)
- tol-1 (TIR domain-containing protein)
- klc-2 (Kinesin light chain)
- pag-3 (Zinc finger protein GFI1 homolog pag-3)
- sma-9 (Transcription factor sma-9)
- twk-14 (Potassium channel domain-containing protein)
- tbc-13 (TBC1 domain family member 13)
- unc-73 (CRAL-TRIO domain-containing protein;DH domain-containing protein;Rho guanine nucleotide exchange factor 26;Triple functional domain protein)
- toca-1 (Transducer of Cdc42-dependent actin assembly protein 1 homolog)
- unc-53 (Adapter protein unc-53;Calponin-homology (CH) domain-containing protein)
- aex-3 (MAP kinase-activating death domain protein)
- kin-29 (Serine/threonine-protein kinase kin-29)
- hlb-1 (Liprin-beta homolog)
- set-16 (PHD-type domain-containing protein)
- tpa-1 (Protein kinase C-like 1)
- cst-2 (Serine/threonine-protein kinase cst-1)
- stn-1 (Syntrophin-1)
- jac-1 (Fibronectin type-III domain-containing protein;Juxtamembrane domain-associated catenin)
- snt-3 (C2 domain-containing protein)
- pde-3 (Phosphodiesterase;putative 3',5'-cyclic phosphodiesterase pde-3)
- gpa-7 (Guanine nucleotide-binding protein alpha-7 subunit)
- olrn-1 (G_PROTEIN_RECEP_F1_2 domain-containing protein)
- pry-1 (Axin-like protein pry-1)
- bug-1 (EGF-like domain-containing protein)
- ckk-1 (Calcium/calmodulin-dependent protein kinase kinase)
- plx-1 (Sema domain-containing protein)
- gap-2 (Ras GTPase-activating protein gap-2)
- lin-59 (putative histone-lysine N-methyltransferase lin-59)
- cbp-1 (Protein cbp-1)
- ldb-1 (LIM domain-binding protein 1;LIM interaction domain-containing protein)
- plc-1 (1-phosphatidylinositol 4,5-bisphosphate phosphodiesterase epsilon-1;Phosphoinositide phospholipase C)
- elks-1 (ELKS/RAB6-interacting/CAST family member 2)
- zoo-1 (Tight junction protein ZO-1)
- C09G1.4 (uncharacterized protein)
- ptl-1 (Microtubule-associated protein)
- cfi-1 (AT-rich interactive domain-containing protein cfi-1)
- camt-1 (Calmodulin-binding transcription activator homolog 1)
- unc-44 (AO66 ankyrin;Ankyrin-2;Trans-sialidase;UNC-44;ZU5 domain-containing protein)
- jph-1 (Junctophilin-1)
- rpm-1 (E3 ubiquitin-protein ligase rpm-1)
- dop-1 (Dopamine receptor 1)
- plx-2 (Plexin-2)
- snx-27 (Sorting nexin-27)
- unc-7 (Innexin;Innexin unc-7)
- E02A10.3 (EF-hand domain-containing protein)
- lin-25 (Protein lin-25)
- mrp-2 (ABC-type glutathione-S-conjugate transporter)
- ten-1 (EGF-like domain-containing protein;Teneurin-1;Tox-GHH domain-containing protein)
- unc-83 (KASH domain-containing protein;Nuclear migration protein unc-83)
- lrp-2 (EGF-like domain-containing protein)
- unc-75 (RRM domain-containing protein)
- lgc-41 (Ligand-Gated ion Channel)
- C18B12.4 (RING-type domain-containing protein)
- che-3 (Cytoplasmic dynein 2 heavy chain 1)
- atgp-1 (Aamy domain-containing protein;alpha-glucosidase)
- nsy-1 (Mitogen-activated protein kinase kinase kinase nsy-1;mitogen-activated protein kinase kinase kinase)
- gck-4 (Protein kinase domain-containing protein)
- coh-1 (Rad21/Rec8-like protein C-terminal eukaryotic domain-containing protein;Rad21_Rec8 domain-containing protein)
- jun-1 (BZIP domain-containing protein;Transcription factor jun-1)
- unc-43 (Calcium/calmodulin-dependent protein kinase II association-domain domain-containing protein;Calcium/calmodulin-dependent protein kinase type II)
- cmk-1 (Calcium/calmodulin-dependent protein kinase type 1)
- lin-14 (Protein lin-14)
- rbc-1 (RAVE complex protein Rav1 C-terminal domain-containing protein)
- egl-19 (Voltage-dependent L-type calcium channel subunit alpha)
- mak-2 (MAP kinase-activated protein kinase mak-2)
- unc-103 (Cyclic nucleotide-binding domain-containing protein;Potassium voltage-gated channel unc-103)
- frm-3 (FYVE, RhoGEF and PH domain-containing protein 6;Moesin/ezrin/radixin homolog 1)
- syd-1 (Rho GTPase-activating protein syd-1)
- sor-1 (Sop-2-related protein 1)
- acy-3 (adenylate cyclase)
- dgk-1 (Diacylglycerol kinase)
- daf-15 (Raptor N-terminal CASPase-like domain-containing protein)
- srh-271 (Serpentine Receptor, class H)
- ZC8.6 (Phosphatidylinositol 4-kinase type 2)
- daf-3 (Smad protein daf-3)
- ptrn-1 (Patronin (microtubule-binding protein) homolog)
- sdc-3 (Zinc finger protein sdc-3)
- syd-2 (Liprin-alpha)
- abts-1 (Anion exchange protein)
- hgap-2 (Ral GTPase-activating protein subunit alpha/beta N-terminal domain-containing protein;Rap-GAP domain-containing protein)
- ric-4 (Synaptosomal-associated protein)
- daf-1 (Cell surface receptor daf-1)
- jnk-1 (Stress-activated protein kinase jnk-1)
- cpx-1 (Putative complexin-1)
- F43B10.1 (EF-hand domain-containing protein)
- cls-3 (Protein CLASP-3)
- shn-1 (Protein shank)
- mod-5 (Transporter)
- ebax-1 (SWIM-type domain-containing protein)
- egl-47 (putative G-protein coupled receptor egl-47)
- egl-10 (Regulator of G-protein signaling egl-10)
- sro-1 (G-protein coupled receptors family 1 profile domain-containing protein)
- twk-23 (Potassium channel domain-containing protein)
- sup-37 (C2H2-type domain-containing protein)
- dys-1 (Dystrophin;Dystrophin-1)
- slo-1 (BK channel;Calcium-activated potassium channel slo-1)
- kcnl-2 (Calmodulin-binding domain-containing protein)
- cdh-4 (Cadherin-4)
- daf-4 (Cell surface receptor daf-4;Serine/threonine-protein kinase receptor;receptor protein serine/threonine kinase)
- vhp-1 (Tyrosine-protein phosphatase vhp-1;protein-tyrosine-phosphatase)
- lrk-1 (Leucine-rich repeat serine/threonine-protein kinase 1)
- ptp-3 (Tyrosine-protein phosphatase Lar-like;protein-tyrosine-phosphatase)
- madd-2 (E3 ubiquitin-protein ligase TRIM9)
- amt-2 (Putative ammonium transporter 2)
- apa-2 (AP-2 complex subunit alpha)
- dop-6 (G-protein coupled receptors family 1 profile domain-containing protein)
- stg-1 (STarGazin (mammalian calcium channel) homolog)
- sem-4 (Spalt-like protein sem-4)
- ace-2 (Carboxylic ester hydrolase)
- hda-4 (Histone deacetylase 4)
- snt-6 (C2 domain-containing protein)

Gene list: positive regulation of small GTPase mediated signal transduction (GO:0051057)
